# membrane assembly

Organism: Homo sapiens
Source: miEAA, miRPathDB GO Biological process mature

microRNAs (5):
- hsa-miR-200c-3p
- hsa-miR-214-3p
- hsa-miR-3201
- hsa-miR-429
- hsa-miR-4791
